Organism: Canis lupus familiaris
Source: Gene Ontology annotations
Aspect: biological process
Evidence codes: IBA biological aspect of ancestor; IEA electronic annotation

Genes annotated directly (5):
- CADM4 (cell adhesion molecule 4): involved in, IEA
- SOX10 (SRY-box transcription factor 10): involved in, IEA
- PLP1 (proteolipid protein 1): involved in, IBA; IEA
- GPM6B (glycoprotein M6B): involved in, IBA; IEA
- B4GALT5 (beta-1,4-galactosyltransferase 5): involved in, IEA

Further genes annotated to more specific terms (5):
CLU, FA2H, MIOS, MYRF, TENM4

GO term: central nervous system myelination
The process in which neuronal axons and dendrites become coated with a segmented lipid-rich sheath (myelin) to enable faster and more energetically efficient conduction of electrical impulses. The sheath is formed by the cell membranes of oligodendrocytes in the central nervous system. Adjacent myelin segments are separated by a non-myelinated stretch of axon called a node of Ranvier.
Identifier: GO:0022010
Synonyms: myelination in central nervous system
Parent terms: is a axon ensheathment in central nervous system; is a myelination; part of oligodendrocyte development
Child terms with annotated genes: central nervous system myelin maintenance (3); central nervous system myelin formation (2)
